Organism: Homo sapiens
Source: Enrichr library lncHUB lncRNA Co-Expression
Set type: genes whose expression correlates most with the named gene across public RNA-seq samples
Resource: https://amp.pharm.mssm.edu/lnchub/

Genes (100):
- ACTC1 (actin alpha cardiac muscle 1)
- ACTN2 (actinin alpha 2)
- ACVR2A (activin A receptor type 2A)
- APOBEC2 (apolipoprotein B mRNA editing enzyme catalytic subunit 2)
- ASB18 (ankyrin repeat and SOCS box containing 18)
- ATP1B4 (ATPase Na+/K+ transporting family member beta 4)
- ATP2A1 (ATPase sarcoplasmic/endoplasmic reticulum Ca2+ transporting 1)
- BIN1 (bridging integrator 1)
- C1orf105 (chromosome 1 open reading frame 105)
- C4orf54 (chromosome 4 open reading frame 54)
- CACNA1S (calcium voltage-gated channel subunit alpha1 S)
- CACNB1 (calcium voltage-gated channel auxiliary subunit beta 1)
- CACNG1 (calcium voltage-gated channel auxiliary subunit gamma 1)
- CAP2 (cyclase associated actin cytoskeleton regulatory protein 2)
- CASQ2 (calsequestrin 2)
- CAV3 (caveolin 3)
- CCDC141 (coiled-coil domain containing 141)
- CCDC178 (coiled-coil domain containing 178)
- CCDC195 (coiled-coil domain containing 195)
- CCDC54 (coiled-coil domain containing 54)
- CCIN (calicin)
- CDH15 (cadherin 15)
- CHRNA1 (cholinergic receptor nicotinic alpha 1 subunit)
- CHRND (cholinergic receptor nicotinic delta subunit)
- CHRNG (cholinergic receptor nicotinic gamma subunit)
- COL25A1 (collagen type XXV alpha 1 chain)
- COX6A2 (cytochrome c oxidase subunit 6A2)
- DBX1 (developing brain homeobox 1)
- DUSP13B (dual specificity phosphatase 13B)
- EFCAB8 (EF-hand calcium binding domain 8)
- FITM1 (fat storage inducing transmembrane protein 1)
- FNDC5 (fibronectin type III domain containing 5)
- GJD4 (gap junction protein delta 4)
- HRC (histidine rich calcium binding protein)
- HSPB2 (heat shock protein family B (small) member 2)
- IL17B (interleukin 17B)
- KLHL30 (kelch like family member 30)
- KLHL31 (kelch like family member 31)
- KLHL40 (kelch like family member 40)
- KLHL41 (kelch like family member 41)
- LMOD3 (leiomodin 3)
- LRRC30 (leucine rich repeat containing 30)
- LRRN1 (leucine rich repeat neuronal 1)
- LRTM1 (leucine rich repeat transmembrane protein 1)
- MMP21 (matrix metallopeptidase 21)
- MRLN (myoregulin)
- MSC (musculin)
- MUSK (muscle associated receptor tyrosine kinase)
- MYBPH (myosin binding protein H)
- MYF5 (myogenic factor 5)
- MYF6 (myogenic factor 6)
- MYH3 (myosin heavy chain 3)
- MYH7B (myosin heavy chain 7B)
- MYH8 (myosin heavy chain 8)
- MYL1 (myosin light chain 1)
- MYL11 (myosin light chain 11)
- MYL3 (myosin light chain 3)
- MYL4 (myosin light chain 4)
- MYLK2 (myosin light chain kinase 2)
- MYMK (myomaker, myoblast fusion factor)
- MYMX (myomixer, myoblast fusion factor)
- MYOD1 (myogenic differentiation 1)
- MYOG (myogenin)
- MYOM3 (myomesin 3)
- MYOT (myotilin)
- MYOZ2 (myozenin 2)
- MYPN (myopalladin)
- NCKAP5L (NCK associated protein 5 like)
- NES (nestin)
- NTN5 (netrin 5)
- PAX7 (paired box 7)
- PITX2 (paired like homeodomain 2)
- PITX3 (paired like homeodomain 3)
- PPFIA4 (PPFI scaffold protein A4)
- PRR32 (proline rich 32)
- PRRG3 (proline rich and Gla domain 3)
- RAPSN (receptor associated protein of the synapse)
- RBM24 (RNA binding motif protein 24)
- RYR1 (ryanodine receptor 1)
- SEMA6C (semaphorin 6C)
- SGCA (sarcoglycan alpha)
- SLF2 (SMC5/6 complex localization factor 2)
- SMPX (small muscle protein X-linked)
- SMYD1 (SET and MYND domain containing 1)
- SRL (sarcalumenin)
- STAC3 (SH3 and cysteine rich domain 3)
- SYNPO2L (synaptopodin 2 like)
- SYPL2 (synaptophysin like 2)
- TMEM182 (transmembrane protein 182)
- TNNC1 (troponin C1, slow skeletal and cardiac type)
- TNNC2 (troponin C2, fast skeletal type)
- TNNI1 (troponin I1, slow skeletal type)
- TNNT1 (troponin T1, slow skeletal type)
- TNNT2 (troponin T2, cardiac type)
- TNNT3 (troponin T3, fast skeletal type)
- TRIM54 (tripartite motif containing 54)
- TRIM55 (tripartite motif containing 55)
- TRIM72 (tripartite motif containing 72)
- UNC45B (unc-45 myosin chaperone B)
- VASH2 (vasohibin 2)

Gene list: LINCMD1
